GO term: succinate-semialdehyde dehydrogenase [NAD(P)+] activity
Species: Escherichia coli K-12
Database: Gene Ontology annotations
Description: Catalysis of the reaction: succinate semialdehyde + NAD(P)+ + H2O = succinate + NAD(P)H + H+.
Identifier: GO:0009013
Parent terms: is a oxidoreductase activity, acting on the aldehyde or oxo group of donors, NAD or NADP as acceptor
Child terms with annotated genes: succinate-semialdehyde dehydrogenase (NAD+) activity (5); succinate-semialdehyde dehydrogenase (NADP+) activity (2)
Aspect: molecular function
Evidence codes: IDA direct assay; IEA electronic annotation

Genes annotated directly (2):
- gabD (succinate-semialdehyde dehydrogenase (NADP(+)) GabD): enables, IDA PMID:18474219; IDA PMID:2254272; IDA PMID:7011797; IEA
- sad (succinate semialdehyde dehydrogenase (NAD(P)(+)) Sad): enables, IDA PMID:17873044; IDA PMID:20639325; IDA PMID:7011797; IEA

Further genes annotated to more specific terms (3):
astD, puuC, aldA
